myoglobinuria
Xenopus laevis, Alliance of Genome Resources disease annotations

A myopathy that is characterized by an increased urinary excretion of myoglobin.

Identifier: DOID:0080108
Synonyms: myoglobinurias
Parent terms: is a myopathy; is a Rhabdomyolysis
Evidence codes: IEA electronic annotation

Associated genes (4):
- pgam2.S (phosphoglycerate mutase 2 S homeolog): implicated via orthology, IEA based on PGAM2 (Hsa)
- lpin1.L (lipin 1 L homeolog): implicated via orthology, IEA based on LPIN1 (Hsa)
- lpin1.S (lipin 1 S homeolog): implicated via orthology, IEA based on LPIN1 (Hsa)
- pgam2.L (phosphoglycerate mutase 2 L homeolog): implicated via orthology, IEA based on PGAM2 (Hsa)
